Gene list: sarcoma
Species: Homo sapiens
Database: Harmonizome dataset GWASdb SNP-Phenotype Associations
Description: A usually aggressive malignant mesenchymal cell tumor most commonly arising from muscle, fat, fibrous tissue, bone, cartilage, and blood vessels. Sarcomas occur in both children and adults. The prognosis depends largely on the degree of differentiation (grade) of the tumor. Representative subtypes are liposarcoma, leiomyosarcoma, osteosarcoma, and chondrosarcoma.. A malignant mesenchymal neoplasm arising exclusively from the soft tissues. Representative examples include soft tissue sarcoma, extraosseous Ewing sarcoma/peripheral primitive neuroectodermal tumor, and malignant hemangiopericytoma.|Neoplasms developing from some structure of the connective and subcutaneous tissue. The concept does not refer to neoplasms located in connective or soft tissue.|A cancer that affects connective tissue resulting in mesoderm proliferation.|A malignant mesenchymal neoplasm arising from muscle tissue, adipose tissue, blood vessels, fibrous tissue, or other supportive tissues excluding the bones.|Type of cancer of the bone, cartilage, fat, muscle, blood vessels, or other connective or supportive tissue. (Experimental Factor Ontology, EFO_0000691)
Link: http://jjwanglab.org/gwasdb/gwasdb2/gwasdb2/go_trait/HP:0100242
Set type: phenotype
Association: gene-phenotype associations by manual GWAS curation
Measurement: genetic association by data aggregation from genome-wide association and other genetic association studies

Genes (14):
- EGR2 (early growth response 2)
- GRM4 (glutamate metabotropic receptor 4)
- CIROZ (ciliated left-right organizer protein containing ZP-N domains)
- ADAMTS6 (ADAM metallopeptidase with thrombospondin type 1 motif 6)
- ADAMTS17 (ADAM metallopeptidase with thrombospondin type 1 motif 17)
- TASOR2 (transcription activation suppressor family member 2)
- ARHGEF10 (Rho guanine nucleotide exchange factor 10)
- CREB5 (cAMP responsive element binding protein 5)
- ZC3H3 (zinc finger CCCH-type containing 3)
- KCNMA1 (potassium calcium-activated channel subfamily M alpha 1)
- MTSS1 (MTSS I-BAR domain containing 1)
- GPR149 (G protein-coupled receptor 149)
- TRAPPC9 (trafficking protein particle complex subunit 9)
- RAD50 (RAD50 double strand break repair protein)
